Organism: Homo sapiens
Source: Orphanet rare diseases and associated genes

Associated genes (1):
- RHOA (ras homolog family member A): disease-causing germline mutation(s), PMID:31570889

Disease: Linear hypopigmentation and craniofacial asymmetry with acral, ocular and brain anomalies
A rare ectodermal dysplasia syndrome characterized by linear hypopigmentation and hypotrichosis following the lines of Blaschko, symmetric or asymmetric facial dysmorphism, and body asymmetry, in association with ocular, dental, and acral anomalies. Reported manifestations include microphthalmia, strabismus, myopia, oligodontia, microdontia, conical teeth, abnormal enamel, brachydactyly, syndactyly, and broad first toe, as well as dysmorphic facial features such as downslanting palpebral fissures, broad nasal bridge, malar hypoplasia, and microstomia. Brain imaging may show cystic leukoencephalopathy and ventricular dilation.
Identifier: ORPHA:589608
Parent terms: is a Dysostosis with brachydactyly with extraskeletal manifestations; is a Ectodermal dysplasia syndrome; is a Malformation syndrome with odontal and/or periodontal component; is a Hypopigmentation of the skin
